Erythroblasts in Intestine
Homo sapiens, Enrichr library Descartes Cell Types and Tissue 2021

Set type: marker genes of a cell type
Resource: https://descartes.brotmanbaty.org/bbi/human-gene-expression-during-development/

Genes (185):
ABCB6, ABCC13, ACSL6, AHSP, ALAD, ALAS2, AMMECR1, ANK1, ANKLE1, ANKRD18B, ANKRD9, APOBEC2, ARG1, ARRDC2, ART4, ATG14, ATG4D, ATOSB, BCL2L1, BLVRB, BPGM, C9orf153, CAT, CCDC13, CCDC144CP,
CD46P1, CDKL4, CHST2, CMAS, CPEB4, CPOX, CR1L, CYP3A4, DCAF12, DCK, DHRS13, DMTN, DYRK3, E2F2, EIF2AK1, EIF5AP2, EPB41, EPB42, EPOR, ERMAP, FAM117A, FAM209A, FAM238C, FAM9C, FECH,
FLACC1, FOLR3, FOXO4, GATA1, GBGT1, GFI1B, GLRX5, GMPR, GPLD1, GPR146, GYPA, GYPB, GYPE, H1-2, H2AC11, H2AC12, H2AC8, HBA1, HBA2, HBB, HBE1, HBG1, HBG2, HBM, HBQ1,
HBZ, HECTD4, HEMGN, HERC2P2, HMBS, HTRA2, IGF2BP2-AS1, IKBKG, IL40, IL9RP3, ISCA1, KCNN4, KLF1, LINC00863, MED8, MFSD2B, MIMS2, MIR144, MIR320D1, MOB1B, MOSPD1, MYL4, MYO18B, NATD1, NCEH1,
NCOA4, NFE2, NHLRC4, NPL, OR2W3, OSBP2, PDCD10, PHOSPHO1, PIGQ, PIM1, PPME1, PPOX, PRDX2, RBM38, RFESD, RGS6, RHAG, RHCE, RHD, RILP, RIPOR3, RNF123, RNF224, RNU6-653P, RNU6-890P,
RSAD2, SACK1D, SEC14L4, SEC62-AS1, SELENBP1, SGMS1, SLC14A1, SLC1A5, SLC22A16, SLC22A4, SLC25A21, SLC25A37, SLC25A39, SLC2A1, SLC2A1-DT, SLC4A1, SLC6A9, SLFN14, SMIM1, SNCA, SNORA68, SNX22, SNX31, SPECC1, SPTA1,
SPTB, ST6GALNAC4, STRADB, TAB3-AS1, TAL1, TANGO2, TBCEL, TCP11L2, TDH, TFR2, TLCD4, TMCC2, TMOD1, TRAK2, TRIM10, TRIM58, TSPAN32, TSPAN5, TSPO2, TTPAL, TUBB1, UBAC1, UBE2O, UBR2, UROD,
UROS, USP44, VESTAR, XK, XPO7, Y RNA, YOD1, YPEL4, ZNF451, ZSCAN22
